Transcription factor: MYT1L (myelin transcription factor 1 like)
Species: Homo sapiens
Database: ChEA3 tissue library, muscle
Content: genes co-expressed with the factor in samples of this tissue

Co-expressed genes (300):
MOBP, NOS2P3, GNRHR2, ORC4, TBC1D8B, REXO1L1P, SLC19A4P, CFAP54, TMEM45A, C4orf36, BLOC1S6, GOLGA6L22, TMEM212, HHLA1, PARP15, MORC4, AC008132.13, ASB3, PIWIL1, FTO, ASTN2, GABRG3, KPNA5, NIBAN3, CYSLTR1,
MIPOL1, HYDIN, MAB21L3, KLRD1, WDPCP, RASEF, SULT1B1, HRG, CSMD3, FAM228B, DCDC1, RP11-10O17.1, HTN1, POU2AF1, HERC2P8, FAM221A, PPIAL4G, ODF2L, TCP10L3, OR7D2, HERC2P5, AL023806.1, FAM9B, FSIP2, POTEC,
AC009299.4, ST18, EXD1, CCDC122, KIAA1328, RP11-153M7.3, PACRGL, OR11A1, ACBD7, GRAMD4P3, CA5A, USP17L11, FRK, PCDHA4, ROCK1P1, SLC27A5, IYD, ADAMTSL3, CCDC125, FAM241A, GP2, AC008072.1, CHIAP2, RP11-341D18.2, KYNU,
GRIN2B, ANKRD20A3P, PLA2G4D, ZSCAN30, SLCO1A2, ADGRF1, RFX4, RP11-74M13.4, SKINT1L, VN2R3P, SLC9A4, ATP9B, UNC80, EFCAB3, ABCA13, NME7, ANKRD36BP2, RP11-153I24.5, GPR12, LPA, EYS, PCSK5, RP11-307A17.2, RP11-308D16.2, GYG2P1,
ZNF788P, GALR1, SPINK9, REDIC1, STK33, ST8SIA3, MROH2B, CT476828.21, CT476828.5, LDHAL6CP, RP11-536C10.3, INO80C, KIAA2012, SFTPB, MTRFR, ARHGAP42P5, OFCC1, OR2H1, ZNF471, INTU, ABCC13, C8orf34, FOXD4L5, ZKSCAN3, CYB5R4,
TCTN1, TOPAZ1, CCDC169, UGT2A1, DNAH7, LRTM3, TCAF2, XKR9, ZNF670-ZNF695, GLIPR1L2, ARHGAP42P4, PABPC1P13, SPEF2, RP11-169L17.3, RDH16, CFAP65, RP11-331G2.6, ANKRD20A8P, ABHD12B, RP11-526D8.7, C13orf42, OLA1P3, MTCO1P1, AC073065.3, GOLGA8F,
CCDC30, KIF6, RP1-274L7.4, ZNF72BP, ZNF519, TEX9, KSR2, C1orf141, CFAP69, SLFN12L, WTIP, TBC1D32, OR4A14P, CYP3A5, DLGAP2, AC105342.1, CNGB3, CDH7, BOD1L2, HTN3, DSG4, ADAM29, XRCC2, ZC3H11D, CDKL5,
KIR3DX1, SSX6P, SCGB3A2, OPHN1, SRD5A1, CDC27P3, GRID2, CTD-2311M21.2, CALB1, GABRG1, NPFFR1, RILPL2, TOGARAM2, SEMG2, WHAMMP2, IDO2, EFCAB6, ACSM2A, ADGRG4, SFT2D2, RPAP2, RP11-241F15.3, UTS2B, CDC27P1, AC005281.1,
UGT8, ADAD1, GOLGA8CP, ANXA13, CYB5R5, MC2R, SLC12A3, AMER2, GSTO2, SLC14A2, MORC1, KCNV1, MAS1, C4BPB, OR52A1, SULT1C5P, SLC7A9, MGAT4C, RAB6C-AS1, RP5-1000K24.2, GABRA1, LRRK1, USH2A, DNTTIP2, SHC4,
RGSL1, EPPIN, PRDM7, SLC22A25, RP11-455G16.1, HLA-DQA1, SHISA9, PIK3C2G, SPATA31D5P, CCDC148, TMEM239, MTCO3P39, SLC35E3, DPY19L2P2, SSTR2, ADH4, CRYBB2P1, ZBTB8B, ZDHHC15, GS1-54N10.1, SPC25, MTCO1P25, CUBNP1, NANOGP1, ZNF793,
TESPA1, IGFL4, RP11-460G11.2, CLLU1, APOL4, TDRD15, MGAT4D, SCD5, LCLAT1, SCML4, PON3, RAD51AP2, NOPCHAP1, IQCF3, STPG2, TMCO5A, FBXO48, VN1R7P, NXNL2, TPH2, TTLL9, TRAPPC3L, PDE6A, ATP5MGL, RP4-791C19.1,
KCTD19, ZAN, AC008565.1, C18orf63, SLC26A8, SCN1A, FAM135B, METTL21A, COL6A5, GPRC6A, ZNF355P, ALG11, ACSM2B, KMO, SIGLEC8, CCDC144A, C12orf76, L2HGDH, GRM5, PLEKHD1, TEX13C, HELB, TSLIG3C, TBC1D29P, RP11-749H20.3
